# abnormal sperm end piece morphology

Organism: Mus musculus
Source: Mouse Genome Informatics, Mammalian Phenotype annotations of single-gene genotypes

any structural anomaly of the short tip of the sperm flagellum, adjacent to the sperm principal piece and furthest from the sperm head, which contains only the axoneme surrounded by the plasma membrane

Genes whose perturbation gives this phenotype (9):
- Akap4 (A kinase anchor protein 4): Akap4<tm1Eddy>/Y PMID:12167408
- Dnah2 (dynein, axonemal, heavy chain 2): Dnah2<em1(IMPC)Tcp>/Dnah2<em1(IMPC)Tcp> PMID:33968937
- Eno4 (enolase 4): Eno4<Gt(RRF299)Byg>/Eno4<Gt(RRF299)Byg> PMID:23446454
- Lztfl1 (leucine zipper transcription factor-like 1): Lztfl1<tm1e(KOMP)Wtsi>/Lztfl1<tm1e(KOMP)Wtsi> PMID:34023333
- Poc1b (POC1 centriolar protein B): Poc1b<em1Xjzha>/Poc1b<em1Xjzha> PMID:37070736
- Spata6 (spermatogenesis associated 6): Spata6<tm1a(KOMP)Wtsi>/Spata6<tm1a(KOMP)Wtsi> PMID:25605924
- Styxl1 (serine/threonine/tyrosine interacting-like 1): Styxl1<em1Xjg>/Styxl1<em1Xjg> PMID:38168070
- Ttc21a (tetratricopeptide repeat domain 21A): Ttc21a<em1Fzh>/Ttc21a<em1Fzh> PMID:30929735
- Ttc29 (tetratricopeptide repeat domain 29): Ttc29<em1Fzh>/Ttc29<em1Fzh> PMID:31735294

Identifier: MP:0009837
Parent terms: is a abnormal sperm flagellum morphology
